Organism: Xenopus tropicalis
Source: Gene Ontology annotations
Aspect: biological process
Evidence codes: IBA biological aspect of ancestor

Genes annotated directly (1):
- xdh: involved in, IBA

GO term: xanthine catabolic process
The chemical reactions and pathways resulting in the breakdown of xanthine, 2,6-dihydroxypurine, a purine formed in the metabolic breakdown of guanine but not present in nucleic acids.
Identifier: GO:0009115
Synonyms: xanthine breakdown; xanthine catabolism; xanthine degradation
Parent terms: is a purine nucleobase catabolic process; is a xanthine metabolic process
